MP_ABNORMAL_GLYCOGEN_HOMEOSTASIS
Mus musculus, MSigDB 2026.2.Mm, Mammalian Phenotype Ontology

anomaly in the processes involved in the maintenance of an internal equilibrium of glycogen, a readily converted carbohydrate reserve found in most tissues of the body, especially liver and muscle

Exact source: MP:0005438

Members (133):
Ncoa3, Dgat2, Prkab2, Calr, Abcg2, Man2c1, Gbe1, Fstl1, Crtc2, Ppara, Adra1b, Ninj2, Fabp3, Ppp1r3c, Ceacam2, Lmna, Cebpb, Pfkfb2, Ckm, Pitpna, Lipe, Mrap, Mad2l1bp, Gaa, Lmod3,
Slu7, Ccr5, Lifr, Slc30a10, Hacl1, Insr, Slc37a4, Acadvl, Nr1h2, Mir122, Rcn3, Inppl1, Dhtkd1, Gys2, Gjb1, Crebbp, Plaat3, Fgf21, Gys1, Wdfy2, Pex1, Grb10, Samd4, Phka1, Foxo1,
Gnmt, Twist2, Adcyap1, Acta1, Mlxipl, Gyg1, Khk, Lamp2, Pck1, Pfkm, Lepr, Gsk3a, Rraga, Sc5d, H6pd, Rps6ka3, Gckr, Pik3cb, Acacb, Cxadr, Prkag3, Stk40, Aida, Gsk3b, Cebpa,
Pnpla2, Gck, Slc2a4, Pik3c2g, Pygl, Pex11b, Hsd11b1, Eif2ak3, Cav1, Cyth3, Il6st, Agl, Hprt1, Mir92b, Irs2, Mss51, Nhlrc1, Afp, Tbc1d4, Dnajb9, Mgam, Phkb, Prkaa2, Pnpla7, Cthrc1,
Tub, Pdk4, Bcs1l, Abcb11, Fnip1, G6pc1, Mark3, Ubl4a, Atxn2, Ppp1r3a, Fstl3, Opa3, Dnajc15, Npy1r, Pygm, Klf15, Ppp1r3g, Osmr, Epm2a, Pcca, Prkag2, Zbtb20, Scg5, Gabarapl1, Whrn,
Epm2aip1, Hmgb1, Cd36, Plau, Phox2a, Lpin1, Serac1, Plin5
